# Charcot-Marie-Tooth disease, axonal type 2W

Organism: Caenorhabditis elegans
Source: Alliance of Genome Resources disease annotations
Evidence codes: IEA electronic annotation

A Charcot-Marie-Tooth disease type 2 that has material basis in heterozygous mutation in the HARS gene on chromosome 5q31.

Associated genes (1):
- hars-1 (Histidine--tRNA ligase): implicated via orthology, IEA based on HARS1 (Hsa), HTS1 (Sce)

Identifier: DOID:0110162
Synonyms: AUTOSOMAL DOMINANT CHARCOT-MARIE-TOOTH DISEASE TYPE 2W; CHARCOT-MARIE-TOOTH DISEASE, AXONAL, AUTOSOMAL DOMINANT, TYPE 2W; Charcot-Marie-Tooth disease type 2W; Charcot-Marie-Tooth neuropathy, type 2W; CMT2W
Parent terms: is a Charcot-Marie-Tooth disease type 2; is a autosomal dominant disease
